Phenotype: Macular flecks
Species: Homo sapiens
Database: Human Phenotype Ontology gene annotations
Description: Pale, often indistinct, multiple lesions of the macula, of variable shape that is not round. The lesions can be notched, angular, or pisciform (said to resemble a fish).
Identifier: HP:0011507
Parent terms: is a Yellow/white macular lesion

Genes with this phenotype in their diseases (1):
- ELOVL4 (ELOVL fatty acid elongase 4): Stargardt disease 3 (OMIM:600110)
